Organism: Homo sapiens
Source: miEAA, NPInter mature

microRNAs (20):
- hsa-miR-296-3p
- hsa-miR-520f-3p
- hsa-miR-152-3p
- hsa-miR-223-3p
- hsa-miR-33b-3p
- hsa-miR-338-3p
- hsa-miR-199a-5p
- hsa-miR-144-3p
- hsa-miR-501-3p
- hsa-miR-326
- hsa-miR-3681-3p
- hsa-miR-330-3p
- hsa-miR-33a-3p
- hsa-miR-145-3p
- hsa-miR-216a-3p
- hsa-miR-502-5p
- hsa-miR-3129-5p
- hsa-miR-3184-3p
- hsa-miR-199b-5p
- hsa-miR-5195-3p

microRNA set: NONHSAG032315
